Organism: Macaca mulatta
Source: Gene Ontology annotations
Aspect: molecular function
Evidence codes: IBA biological aspect of ancestor; IEA electronic annotation

Genes annotated directly (2):
- PISD: enables, IEA; IBA
- GOT1 (glutamic-oxaloacetic transaminase 1): enables, IEA

GO term: phosphatidylserine decarboxylase activity
Catalysis of the reaction: H+ + phosphatidyl-L-serine = CO2 + phosphatidylethanolamine.
Identifier: GO:0004609
Parent terms: is a carboxy-lyase activity
